Organism: Rattus norvegicus
Source: Alliance of Genome Resources disease annotations
Evidence codes: IEA electronic annotation

Associated genes (2):
- Ano5 (anoctamin 5): implicated via orthology, IEA based on ANO5 (Hsa), Ano5 (Mmu)
- Fktn (fukutin): implicated via orthology, IEA based on FKTN (Hsa)

Disease: autosomal recessive limb-girdle muscular dystrophy type 2L
An autosomal recessive limb-girdle muscular dystrophy that has material basis in homozygous or compound heterozygous mutation in the ANO5 gene on chromosome 11p14.
Identifier: DOID:0110284
Synonyms: anoctaminopathy; LGMD2L; limb-girdle muscular dystrophy type 2L
Parent terms: is a autosomal recessive limb-girdle muscular dystrophy
